# gamma-Imino-ATP

Organism: Homo sapiens
Source: DSigDB
Evidence: Therapeutic Target Database

Inhibitor (10):
EPHA2, EPHB2, GSK3B, IGF1R, LCK, MAPK10, MAPK12, RAD51, TOP2A, TOP2B
